Set: walker
Species: Homo sapiens
Database: Harmonizome dataset GeneRIF Biological Term Annotations
Set type: biological term
Association: gene-biological term associations from literature-supported statements describing functions of genes
Measurement: association by literature curation

Genes (9):
ABCB1, ABCC1, CLPX, DMC1, POMT1, RAD51D, TAP1, TAP2, VCP
